Organism: Homo sapiens
Source: Gene Ontology annotations
Aspect: molecular function
Evidence codes: IBA biological aspect of ancestor; IDA direct assay; IPI physical interaction; NAS non-traceable author statement

Genes annotated directly (7):
- TNFRSF1B (TNF receptor superfamily member 1B): enables, IPI with TNF PMID:9435233; IBA
- ADAM17 (ADAM metallopeptidase domain 17): enables, IDA PMID:25049354
- TNFRSF1A (TNF receptor superfamily member 1A): enables, IPI with TNF PMID:9435233; IBA
- A2M (alpha-2-macroglobulin): enables, IDA PMID:9714181
- MMP8 (matrix metallopeptidase 8): enables, IDA PMID:25049354
- TRAF2 (TNF receptor associated factor 2): enables, IPI with TRADD PMID:23429285
- TMC8 (transmembrane channel like 8): enables, IPI with TRADD PMID:23429285

Complexes and other annotated entities (3):
- mTNF-TNR1B receptor-ligand core complex, BIRC2 variant: enables, NAS PMID:24070898
- mTNF-TNR1B receptor-ligand core complex, BIRC3 variant: enables, NAS PMID:24070898
- sTNF:TNR1B receptor-ligand complex: enables, IDA PMID:21081755

GO term: tumor necrosis factor binding
Binding to tumor necrosis factor, a proinflammatory cytokine produced by monocytes and macrophages.
Identifier: GO:0043120
Parent terms: is a cytokine binding
